Phenotype: enhanced leukocyte migration
Species: Mus musculus
Database: Mouse Genome Informatics, Mammalian Phenotype annotations of single-gene genotypes
Description: enhanced ability of blood leukocytes to move within or between different tissues and organs of the body by binding to high endothelial venules (HEV), then tethering and rolling along the luminal aspects of HEV
Identifier: MP:0020213
Synonyms: enhanced leucocyte migration
Parent terms: is a abnormal leukocyte migration
Child terms with annotated genes: enhanced B cell migration (5); enhanced leukocyte tethering or rolling (9)

Genes whose perturbation gives this phenotype (1):
- Arhgap25 (Rho GTPase activating protein 25): Arhgap25<tm1a(KOMP)Wtsi>/Arhgap25<tm1a(KOMP)Wtsi> PMID:27566826

Further genes annotated to more specific terms (13):
- Adam17 (a disintegrin and metallopeptidase domain 17)
- Adora2b (adenosine A2b receptor)
- Arhgef6 (Rac/Cdc42 guanine nucleotide exchange factor 6)
- Edil3 (EGF-like repeats and discoidin I-like domains 3)
- Glg1 (golgi apparatus protein 1)
- Igh-7 (immunoglobulin heavy chain 7 (heavy chain of IgE))
- Inpp5d (inositol polyphosphate-5-phosphatase D)
- Itgal (integrin alpha L)
- Nos1 (nitric oxide synthase 1, neuronal)
- Nos3 (nitric oxide synthase 3, endothelial cell)
- Pax5 (paired box 5)
- Rgs1 (regulator of G-protein signaling 1)
- Sele (selectin, endothelial cell)
